GO0046488 phosphatidylinositol metabolic process
Homo sapiens, miEAA, miRWalk GO mature

microRNAs (10):
hsa-let-7b-5p hsa-miR-1260b hsa-miR-155-5p hsa-miR-224-5p hsa-miR-26b-5p hsa-miR-30c-5p hsa-miR-330-5p hsa-miR-331-3p hsa-miR-423-5p hsa-miR-769-3p
